Relations of Homo sapiens SLC25A46 in curated interaction databases, through Pathway Commons

SLC25A46 interacts with AAAS (BioGRID) [PMID 32877691]; ABCD3 (BioGRID) [PMID 32877691]; ACBD3 (BioGRID) [PMID 32877691]; ACBD5 (BioGRID) [PMID 32877691, 34079125]; ACSL3 (BioGRID) [PMID 32877691]; AFG3L2 (BioGRID) [PMID 32877691]; AHCTF1 (BioGRID) [PMID 32877691]; AKAP1 (BioGRID) [PMID 32877691, 34079125]; ALDH3A2 (BioGRID) [PMID 32877691]; ANKLE2 (BioGRID) [PMID 32877691]; APLNR (IntAct/BioGRID) [PMID 28514442, 33961781]; APOO (BioGRID) [PMID 28057766]; APOOL (BioGRID) [PMID 28057766]; AQP3 (BioGRID) [PMID 33961781]; AQP6 (IntAct/BioGRID) [PMID 32296183]; ARHGAP1 (BioGRID) [PMID 32877691]; ARMC1 (BioGRID) [PMID 28057766]; ARMCX3 (BioGRID) [PMID 32877691]; ATAD3A (BioGRID) [PMID 32877691]; ATPAF1 (BioGRID) [PMID 32877691]; AUP1 (BioGRID) [PMID 32877691]; AVPR2 (BioGRID) [PMID 33961781]; BAX (BioGRID) [PMID 32877691]; BCAP31 (BioGRID) [PMID 32877691]; BCL2L13 (BioGRID) [PMID 32877691].
SLC25A46 interacts with BNIP3L (BioGRID) [PMID 32877691]; BSCL2 (BioGRID) [PMID 33961781]; C5AR1 (BioGRID) [PMID 33961781]; C9orf72 (BioGRID) [PMID 32877691]; CAMLG (BioGRID) [PMID 32877691]; CANX (BioGRID) [PMID 32877691]; CCDC115 (BioGRID) [PMID 32877691]; CCDC47 (BioGRID) [PMID 32877691]; CCNF (BioGRID) [PMID 36114006]; CD3D (BioGRID) [PMID 33961781]; CDKAL1 (BioGRID) [PMID 32877691]; CHCHD3 (BioGRID) [PMID 28057766, 32877691]; CHCHD6 (BioGRID) [PMID 28057766]; CHMP7 (BioGRID) [PMID 32877691]; CISD1 (BioGRID) [PMID 32877691]; CKAP4 (BioGRID) [PMID 32877691]; CLCC1 (BioGRID) [PMID 32877691]; CLTC (BioGRID) [PMID 32877691]; CMKLR1 (BioGRID) [PMID 33961781]; CPQ (BioGRID) [PMID 33961781]; CRELD1 (BioGRID) [PMID 33961781]; CRLF2 (BioGRID) [PMID 33961781]; DDRGK1 (BioGRID) [PMID 32877691]; DDX24 (BioGRID) [PMID 32877691]; DDX50 (BioGRID) [PMID 32877691].
SLC25A46 interacts with DNAJC11 (BioGRID) [PMID 28057766, 32877691]; DNM1L (BioGRID) [PMID 32877691]; EHBP1 (BioGRID) [PMID 32877691]; EIF2AK3 (BioGRID) [PMID 32877691]; EMC1 (BioGRID) [PMID 32877691]; EMC2 (BioGRID) [PMID 32877691]; EMC3 (BioGRID) [PMID 32877691]; EMC4 (BioGRID) [PMID 32877691]; EMC7 (BioGRID) [PMID 32877691]; EMD (BioGRID) [PMID 32877691]; ERAL1 (BioGRID) [PMID 22939629]; ERGIC3 (IntAct/BioGRID) [PMID 26186194, 28514442]; ERLIN2 (BioGRID) [PMID 32877691]; ESYT1 (BioGRID) [PMID 32877691]; ESYT2 (BioGRID) [PMID 32877691]; EXD2 (BioGRID) [PMID 32877691]; FAF2 (BioGRID) [PMID 32877691]; FBXL4 (BioGRID) [PMID 32877691]; FFAR1 (BioGRID) [PMID 33961781]; FHL3 (IntAct/BioGRID) [PMID 25416956, 32296183]; FIS1 (BioGRID) [PMID 32877691]; FKBP8 (BioGRID) [PMID 32877691]; FUNDC1 (IntAct/BioGRID) [PMID 25416956]; FUNDC2 (BioGRID) [PMID 28057766, 32877691]; GCGR (BioGRID) [PMID 33961781].
SLC25A46 interacts with GCNT1 (IntAct/BioGRID) [PMID 28514442]; GK (BioGRID) [PMID 32877691]; GOLGA3 (BioGRID) [PMID 32877691]; GOLGB1 (BioGRID) [PMID 32877691]; GPAT3 (BioGRID) [PMID 32877691]; GPR17 (BioGRID) [PMID 33961781]; HAX1 (BioGRID) [PMID 32877691]; HCRTR2 (BioGRID) [PMID 33961781]; HK1 (BioGRID) [PMID 32877691]; HM13 (BioGRID) [PMID 32877691]; HSD17B11 (IntAct/BioGRID) [PMID 32296183]; HSD17B13 (IntAct/BioGRID) [PMID 32296183]; IL13RA2 (IntAct/BioGRID) [PMID 28514442]; IL2RA (BioGRID) [PMID 33961781]; IMMT (BioGRID) [PMID 28057766, 32877691]; INF2 (BioGRID) [PMID 32877691]; ITPR2 (BioGRID) [PMID 32877691]; ITPR3 (BioGRID) [PMID 32877691]; JPH1 (BioGRID) [PMID 32877691]; KIF16B (BioGRID) [PMID 32877691]; KTN1 (BioGRID) [PMID 32877691]; LAMTOR1 (BioGRID) [PMID 22939629]; LBR (BioGRID) [PMID 32877691]; LCTL (BioGRID) [PMID 33961781]; LEMD3 (BioGRID) [PMID 32877691].
SLC25A46 interacts with LEPROTL1 (IntAct/BioGRID) [PMID 32296183]; LMAN1 (BioGRID) [PMID 32877691]; LMNB1 (BioGRID) [PMID 32877691]; LMNB2 (BioGRID) [PMID 32877691]; LNPK (BioGRID) [PMID 32877691]; LONP1 (BioGRID) [PMID 32877691]; LRRC59 (BioGRID) [PMID 32877691]; LSG1 (BioGRID) [PMID 32877691]; MAGT1 (BioGRID) [PMID 32877691]; MARCHF1 (BioGRID) [PMID 32877691]; MARCHF2 (BioGRID) [PMID 32877691]; MARCHF5 (BioGRID) [PMID 28057766, 34964862]; MAVS (BioGRID) [PMID 32877691]; MFAP4 (BioGRID) [PMID 33961781]; MFF (BioGRID) [PMID 28057766, 32877691]; MFN1 (BioGRID) [PMID 28057766, 32877691]; MFN2 (BioGRID) [PMID 28057766, 32877691]; MFSD14B (IntAct/BioGRID) [PMID 32296183]; MIA3 (BioGRID) [PMID 32877691]; MICOS13 (BioGRID) [PMID 28057766]; MIGA1 (BioGRID) [PMID 32877691]; MMGT1 (BioGRID) [PMID 32877691]; MOSPD2 (BioGRID) [PMID 32877691]; MTARC1 (BioGRID) [PMID 22939629]; MTARC2 (BioGRID) [PMID 28057766].
SLC25A46 interacts with MTCH1 (BioGRID) [PMID 28057766]; MTCH2 (BioGRID) [PMID 28057766, 32877691]; MTDH (BioGRID) [PMID 32877691]; MTFR1 (BioGRID) [PMID 28057766, 32877691]; MTFR1L (BioGRID) [PMID 32877691]; MTFR2 (BioGRID) [PMID 28057766, 32877691]; MTX1 (BioGRID) [PMID 28057766]; MTX2 (BioGRID) [PMID 28057766]; MUL1 (BioGRID) [PMID 28057766]; MYO19 (BioGRID) [PMID 32877691]; NBAS (BioGRID) [PMID 32877691]; NDC1 (BioGRID) [PMID 32877691]; NEFL (BioGRID) [PMID 32877691]; NIPSNAP1 (BioGRID) [PMID 32877691]; NIPSNAP2 (BioGRID) [PMID 32877691]; NUP107 (BioGRID) [PMID 32877691]; NUP155 (BioGRID) [PMID 32877691]; NUP160 (BioGRID) [PMID 32877691]; NUP35 (BioGRID) [PMID 32877691]; OCIAD1 (BioGRID) [PMID 32877691]; ODF4 (IntAct/BioGRID) [PMID 32296183]; OPA1 (BioGRID) [PMID 28057766]; OPRM1 (IntAct/BioGRID) [PMID 28514442]; OPTN (BioGRID) [PMID 31723608]; P2RX2 (IntAct/BioGRID) [PMID 28514442].
SLC25A46 interacts with PALD1 (BioGRID) [PMID 32877691]; PDCD1 (IntAct/BioGRID) [PMID 28514442, 33961781]; PDCL (BioGRID) [PMID 32877691]; PDZD8 (BioGRID) [PMID 32877691]; PGRMC2 (BioGRID) [PMID 32877691]; PLD6 (BioGRID) [PMID 28057766]; PLK1 (BioGRID) [PMID 32877691]; PREB (BioGRID) [PMID 32877691]; PRKAR2A (BioGRID) [PMID 32877691]; PRKAR2B (BioGRID) [PMID 32877691]; PTGIR (IntAct/BioGRID) [PMID 28514442]; PTPN1 (BioGRID) [PMID 32877691]; RAB3GAP1 (BioGRID) [PMID 32877691]; RAB3GAP2 (BioGRID) [PMID 32877691]; RABL3 (BioGRID) [PMID 32877691]; REEP2 (IntAct/BioGRID) [PMID 32296183]; REEP4 (IntAct/BioGRID) [PMID 32296183]; RHOT2 (BioGRID) [PMID 32877691]; RMDN2 (BioGRID) [PMID 32877691]; RMDN3 (BioGRID) [PMID 32877691]; RPN1 (BioGRID) [PMID 32877691]; RRBP1 (BioGRID) [PMID 32877691]; RTN3 (BioGRID) [PMID 32877691]; S100A10 (IntAct/BioGRID) [PMID 30021884]; SAMM50 (BioGRID) [PMID 28057766].
SLC25A46 interacts with SCFD1 (BioGRID) [PMID 22939629, 32877691]; SCYL1 (BioGRID) [PMID 32877691]; SEC13 (BioGRID) [PMID 32877691]; SEC16A (BioGRID) [PMID 32877691]; SEC22B (BioGRID) [PMID 32877691]; SEC23A (BioGRID) [PMID 32877691]; SEC23B (BioGRID) [PMID 32877691]; SEC23IP (BioGRID) [PMID 32877691]; SEC24A (BioGRID) [PMID 32877691]; SEC24B (BioGRID) [PMID 32877691]; SEC63 (BioGRID) [PMID 32877691]; SENP1 (BioGRID) [PMID 32877691]; SENP2 (BioGRID) [PMID 32877691]; SLC10A1 (IntAct/BioGRID) [PMID 32296183]; SLC10A6 (IntAct/BioGRID) [PMID 32296183]; SLC15A1 (IntAct/BioGRID) [PMID 28514442]; SLC1A5 (IntAct/BioGRID) [PMID 28514442, 33961781]; SLC22A15 (BioGRID) [PMID 33961781]; SLC22A16 (IntAct/BioGRID) [PMID 28514442, 33961781]; SLC22A4 (BioGRID) [PMID 33961781]; SLC22A6 (IntAct/BioGRID) [PMID 28514442, 33961781]; SLC22A8 (BioGRID) [PMID 33961781]; SLC22A9 (IntAct/BioGRID) [PMID 28514442]; SLC26A6 (BioGRID) [PMID 33961781]; SLC2A9 (BioGRID) [PMID 33961781].
SLC25A46 interacts with SLC30A6 (BioGRID) [PMID 32877691]; SLC30A9 (BioGRID) [PMID 32877691]; SLC37A3 (IntAct/BioGRID) [PMID 28514442, 33961781]; SLC5A6 (BioGRID) [PMID 33961781]; SLC5A8 (IntAct/BioGRID) [PMID 28514442, 33961781]; SLC66A2 (IntAct/BioGRID) [PMID 32296183]; SLC7A8 (IntAct/BioGRID) [PMID 32296183]; SMCR8 (BioGRID) [PMID 32877691]; SMPD4 (BioGRID) [PMID 32877691]; SNAP29 (BioGRID) [PMID 32877691]; SNAP47 (BioGRID) [PMID 32877691]; SOAT1 (BioGRID) [PMID 32877691]; SPCS1 (BioGRID) [PMID 32296183]; SRPRA (BioGRID) [PMID 32877691]; STBD1 (BioGRID) [PMID 32877691]; STIM1 (BioGRID) [PMID 32877691]; STIM2 (BioGRID) [PMID 32877691]; STOML2 (BioGRID) [PMID 32877691]; STT3B (BioGRID) [PMID 32877691]; STX5 (BioGRID) [PMID 32877691]; SUN1 (BioGRID) [PMID 32877691]; SUN2 (BioGRID) [PMID 32877691]; SV2A (BioGRID) [PMID 33961781]; SYAP1 (BioGRID) [PMID 32877691]; SYNE1 (BioGRID) [PMID 32877691].
SLC25A46 interacts with SYNE2 (BioGRID) [PMID 32877691]; TACC1 (BioGRID) [PMID 32877691]; TACR1 (IntAct/BioGRID) [PMID 28514442]; TDRKH (BioGRID) [PMID 32877691]; TEX2 (BioGRID) [PMID 32877691]; TEX264 (BioGRID) [PMID 32877691]; TMEM11 (BioGRID) [PMID 28057766]; TMEM209 (BioGRID) [PMID 32877691]; TMEM214 (BioGRID) [PMID 32877691]; TMPO (BioGRID) [PMID 32877691]; TOMM22 (IntAct/BioGRID) [PMID 29568061]; TOMM40 (BioGRID) [PMID 28057766]; TOR1AIP1 (BioGRID) [PMID 32877691]; TOR1AIP2 (BioGRID) [PMID 32877691]; TRABD (BioGRID) [PMID 32877691]; TRAK2 (BioGRID) [PMID 32877691]; TRIM13 (BioGRID) [PMID 32877691]; TRIP11 (BioGRID) [PMID 32877691]; TRPM7 (BioGRID) [PMID 32877691]; TXNL1 (BioGRID) [PMID 32877691]; UBAC2 (BioGRID) [PMID 32877691]; UBE2J1 (BioGRID) [PMID 32877691]; UBXN4 (BioGRID) [PMID 32877691]; USP30 (BioGRID) [PMID 32877691]; USP33 (BioGRID) [PMID 32877691].
SLC25A46 interacts with VANGL1 (BioGRID) [PMID 32877691]; VAPA (BioGRID) [PMID 32877691]; VAPB (BioGRID) [PMID 32877691]; VCP (BioGRID) [PMID 28057766]; VDAC1 (BioGRID) [PMID 32877691]; VEZT (BioGRID) [PMID 32877691]; VMA21 (IntAct/BioGRID) [PMID 32296183, 32877691]; VPS13A (BioGRID) [PMID 32877691]; VPS13C (BioGRID) [PMID 32877691]; VPS13D (BioGRID) [PMID 32877691]; VRK2 (BioGRID) [PMID 32877691]; WDR41 (BioGRID) [PMID 32877691]; WWOX (BioGRID) [PMID 32877691]; YKT6 (BioGRID) [PMID 32877691]; ZC3HAV1 (BioGRID) [PMID 32877691].